utilization of carbon source: absent (sucrose)
Saccharomyces cerevisiae S288C, Saccharomyces Genome Database phenotype annotations

Parent terms: is a utilization of carbon source: absent

Genes whose perturbation gives this phenotype (7):
- ARP7 (Arp7p): null, classical genetics PMID:9726966
- ARP9 (Arp9p): null, classical genetics PMID:9726966
- CHO1 (CDP-diacylglycerol-serine O-phosphatidyltransferase): null, classical genetics, unable to grow on sucrose-containing media PMID:36517018
- PLC1 (phosphatidylinositol phospholipase C): null, classical genetics PMID:8383328
- SNF1 (AMP-activated serine/threonine-protein kinase catalytic subunit SNF1): reduction of function, classical genetics PMID:6392017; null, classical genetics, complete inactivation of the kinase with this growth assay PMID:27524664
- SNF3 (glucose sensor): reduction of function, classical genetics PMID:6392017
- STT4 (1-phosphatidylinositol 4-kinase STT4): conditional, classical genetics, permissive temperature PMID:10913179
